Organism: Homo sapiens
Source: Rat Genome Database disease ontology annotations
Evidence codes: IAGP association of genotype and phenotype

Genes annotated directly (1):
- ALPL (alkaline phosphatase, biomineralization associated): IAGP from ClinVar PMID:10679946; IAGP from ClinVar PMID:11745997

Disease: Perinatal Lethal Hypophosphatasia
Identifier: DOID:9004919
Parent terms: is a hypophosphatasia
